GO term: mesenchymal cell fate commitment
Species: Rattus norvegicus
Database: Gene Ontology annotations
Description: The process in which a cell becomes committed to become a mesenchymal cell.
Identifier: GO:0014030
Parent terms: is a cell fate commitment; part of mesenchymal cell differentiation
Aspect: biological process
Evidence codes: ISO sequence orthology

Genes annotated directly (1):
- Chrd (chordin): involved in, ISO
